Organism: Drosophila melanogaster
Source: Alliance of Genome Resources curated wild-type expression

Genes expressed here (14):
- 18w (18 wheeler): (embryonic stage 16, northern) PMID:7848870; (embryonic stage 16, in situ reporter) PMID:7848870
- alka (alkaliphile): (adult stage, in situ reporter) PMID:36941450
- ChAT (Choline acetyltransferase): (adult stage, in situ reporter) PMID:8586966
- Itpr (Inositol 1,4,5,-trisphosphate receptor): (adult stage, immunohistochemistry) PMID:7556937
- Mvl (Malvolio): (adult stage, in situ reporter) PMID:7621816
- nrm (neuromusculin): (adult stage, in situ reporter) PMID:8398154
- Obp19d (Odorant-binding protein 19d): (adult stage, in situ reporter) PMID:11456419; (adult stage, in situ reporter) PMID:11729153
- Obp56d (Odorant-binding protein 56d): (adult stage, in situ reporter) PMID:11729153
- Obp57a (Odorant-binding protein 57a): (adult stage, in situ reporter) PMID:11729153
- Obp57b (Odorant-binding protein 57b): (adult stage, in situ reporter) PMID:11729153
- Obp57c (Odorant-binding protein 57c): (adult stage, in situ reporter) PMID:11729153
- Obp99b (Odorant-binding protein 99b): (adult stage, in situ reporter) PMID:11729153
- Or85e (Odorant receptor 85e): (adult stage, RNA in situ) PMID:10089887
- sd (scalloped): (larval stage, RNA in situ) PMID:1547938; (larval stage, in situ reporter) PMID:1547938

Further genes annotated to more specific terms (8):
Or33c Or42a Or46a Or59c Or71a Or85d Orco pdm3

Structure: maxillary palp sense organ
Any sense organ (FBbt:00005155) that is part of some maxillary palp (FBbt:00004546).
Identifier: FBbt:00004158
Parent terms: is a adult sense organ; part of maxillary palp
Child terms with annotated genes: maxillary palp basiconic sensillum (10)
